Organism: Homo sapiens
Source: Harmonizome dataset HMDB Metabolites of Enzymes
Set type: metabolite
Association: protein-metabolite associations by manual literature curation
Measurement: association by literature curation

Genes (34):
- PNLIP (pancreatic lipase)
- LIPF (lipase F, gastric type)
- MOGAT2 (monoacylglycerol O-acyltransferase 2)
- APOA1 (apolipoprotein A1)
- PLB1 (phospholipase B1)
- P4HB (prolyl 4-hydroxylase subunit beta)
- LPL (lipoprotein lipase)
- DGAT2 (diacylglycerol O-acyltransferase 2)
- APOC3 (apolipoprotein C3)
- APOA5 (apolipoprotein A5)
- MOGAT1 (monoacylglycerol O-acyltransferase 1)
- LIPC (lipase C, hepatic type)
- MTTP (microsomal triglyceride transfer protein)
- LIPG (lipase G, endothelial type)
- MOGAT3 (monoacylglycerol O-acyltransferase 3)
- PNLIPRP2 (pancreatic lipase related protein 2 (gene/pseudogene))
- CPT1B (carnitine palmitoyltransferase 1B)
- PNLIPRP1 (pancreatic lipase related protein 1)
- APOB (apolipoprotein B)
- PNPLA3 (patatin like domain 3, 1-acylglycerol-3-phosphate O-acyltransferase)
- CEL (carboxyl ester lipase)
- CPT1A (carnitine palmitoyltransferase 1A)
- MGLL (monoglyceride lipase)
- LIPE (lipase E, hormone sensitive type)
- CD36 (CD36 molecule (CD36 blood group))
- DGAT1 (diacylglycerol O-acyltransferase 1)
- CES1 (carboxylesterase 1)
- CPT2 (carnitine palmitoyltransferase 2)
- SLC27A1 (solute carrier family 27 member 1)
- APOE (apolipoprotein E)
- PNPLA4 (patatin like domain 4, phospholipase and triacylglycerol lipase)
- LIPA (lipase A, lysosomal acid type)
- CETP (cholesteryl ester transfer protein)
- APOA4 (apolipoprotein A4)

Gene set: TG(14:1(9Z)/20:4(5Z,8Z,11Z,14Z)/20:2n6)
Link: http://www.hmdb.ca/metabolites/HMDB48171
